Gene list: Heme Biosynthesis WP561
Species: Homo sapiens
Database: Enrichr library WikiPathway 2023 Human
Set type: genes taking part in a curated pathway
Resource: https://www.wikipathways.org/

Genes (9):
HMBS PPOX UROD FECH ALAD ALAS1 UROS ALAS2 CPOX
